isoetharine
Homo sapiens, DSigDB

Evidence: approved drug, ChEMBL activity

Targets (2):
- EHMT2 (euchromatic histone lysine methyltransferase 2): Potency 26679.5 nM
- VDR (vitamin D receptor): Potency 50118.7 nM
